CUP1-1 (metallothionein CUP1-1)
Saccharomyces cerevisiae, TFLink, small- and large-scale evidence

Targets (316):
BUB3, ENV9, TRM8, CAP1, TSC10, CDC5, RIB5, YPT31, SIC1, VMA8, GLR1, HST1, SAM37, ARG4, ETT1, RPT3, MRPL31, BAT2, MAG2, TFB2, BSC1, OPY1, ACK1, STO1, EXO1,
VPS71, SUT1, DUS1, RCY1, YTM1, SSU72, GND1, TFB4, RNH202, STP4, BTS1, MED1, GCD6, DBP6, MKS1, KIN1, NOP19, HST3, DPB4, BER1, SPT15, RKI1, TTI2, IRA2, STM1,
VHR2, RRP7, CRP1, DBP8, DYN3, SCS3, LSM1, CDC31, VPS1, SPC34, ISU1, TAF6, YCK1, GVP36, SNX3, AQR1, MSS1, COG2, GZF3, BRR1, SPO20, CLN1, PHO5, HIF1, DAN1,
SAS2, CDC12, CDC34, RCF2, RPS4B, RAS2, RPL22B, MAK11, AFT2, MRPL36, KTI12, IDI1, CUP9, PCL2, GCD10, TPO2, GTB1, MSO1, SUT2, CPR1, YRA2, JSN1, SFT1, PCL1, TIF3,
SUC2, NMT1, APS2, SEC22, PTC7, MDY2, HRK1, DBR1, YAP1, EAF3, CDC40, PEX25, SFM1, PAN2, HMS1, DSN1, PRP45, NOT5, VPS69, SSA1, RHO2, NUP53, DOT5, AEP2, VTH2,
MNN9, NPA3, ZDS1, SCP1, MEX67, KRR1, ARO7, RIB7, SEC72, CDC33, RAM2, SEC8, MOT2, MOB1, PRM4, MRPL9, UBC6, ATP11, RPN13, APM1, CSL4, VPS38, SAM4, HSP30, AGE2,
ESA1, FRE5, PDR17, SGO1, APM3, TOP2, HPF1, GIS2, RRG7, MRX12, MTF2, NDE1, FOL2, GLE2, TOS4, POP2, HEM4, YAP1802, RHO3, FRT1, INP53, ARP6, SSO2, ATC1, CTK2,
CET1, MTD1, DBP5, HIS3, FRE3, SEC28, ADE1, HCR1, GYP6, VPS24, STP22, YOX1, PRP46, MRT4, RPL15B, YPK2, RRP45, LTP1, ARP2, NNF1, ARI1, YKT6, ELF1, CCE1, ATP23,
SLX5, MAS1, POM34, CCL1, ADD66, IDP3, TYR1, WTM2, TIP41, HRI1, RPC25, RPT1, GIM5, ARO2, MRP51, MSN2, TIF5, RPL13B, PTR3, CBP3, RCL1, SWI1, HIS2, OCA1, PFK27,
WHI2, GIR2, BBP1, VPH2, CKS1, CDC21, NAT2, ELP4, PRE6, RTP1, RPS1B, EAP1, RPD3, MET14, RKM1, RHO5, RAD23, GOS1, RFA2, INO2, RSP5, ARG80, CCS1, NOB1, NET1,
RPA49, ARP9, MSC6, SMB1, AEP1, TRS20, RPC34, ZIM17, UFE1, ERG20, PIN4, MTR10, KIN4, RFC5, ETR1, THG1, ICT1, HEH2, DDP1, DCR2, DXO1, SAF1, MRX4, RTT109, RFC4,
MED11, POP5, CAJ1, YFH1, TIF34, APC2, CAF20, YRB1, YVH1, RPS8B, SVF1, GPX2, VPS54, NCP1, KIN3, MRPL32, MRPL50, RPN10, PPX1, SED5, STB1, HIR2, PAP2, PLP2, HAL1,
PUP2, YRO2, DAS2, TAF14, EMP47, SRV2, SST2, COQ11, RBG2, TPT1, NRG1, PRE9, RSC58, TFA1, YAF9, NSA1
